# GO0042577 lipid phosphatase activity

Organism: Homo sapiens
Source: miEAA, miRWalk GO mature

microRNAs (5):
- hsa-miR-98-5p
- hsa-miR-7-5p
- hsa-miR-335-5p
- hsa-miR-26b-5p
- hsa-miR-124-3p
